Organism: Mus musculus
Source: miEAA, miRTarBase mature

microRNAs (9):
- mmu-miR-323-5p
- mmu-miR-5101
- mmu-miR-759
- mmu-miR-709
- mmu-miR-3089-5p
- mmu-miR-3102-5p
- mmu-miR-1199-5p
- mmu-miR-125a-3p
- mmu-miR-1195

microRNA set: Galntl6
